Organism: Homo sapiens
Source: Harmonizome dataset GeneRIF Biological Term Annotations
Set type: biological term
Association: gene-biological term associations from literature-supported statements describing functions of genes
Measurement: association by literature curation

Genes (11):
CITED4, ETS1, FXN, MIR214, SMAD2, SMAD3, SRF, TBX20, TFAP2A, TFAP2E, TGFB1

Gene set: tfap2
